GOBP_NEUTRAL_LIPID_METABOLIC_PROCESS
Mus musculus, MSigDB 2026.2.Mm, GO biological process

neutral lipid metabolic process

Exact source: GO:0006638

Members (162):
Apoc3, Cd36, Pank2, Pla2g15, Dgkd, Cps1, Dgat1, Gpr82, Apobec1, Atg14, Agpat5, Pnpla5, Lpin3, Agpat2, Tcf7l2, Cav1, Gk2, Apoe, Cat, Snca, Fabp4, Lipa, Pak4, Fitm2, C3,
Nr1h4, Scp2, Cdk8, Cpt1a, Abhd12, Sel1l, Mttp, Lypla2, Fabp1, Lmf1, Mogat2, Plaat3, Pnpla2, Slc37a4, Dgkk, Lipe, Dgkz, Pnlip, Tmx1, Apoa5, Gpat2, Abhd12b, Fgf21, Pcsk9, Apobr,
Angptl3, Apoh, Pnliprp1, Dgkg, Dgat2l6, Mogat1, Srebf1, Abhd5, Dgat2, Pla2g4a, Prkaca, Sik1, Avil, Dagla, Gk5, Daglb, Slc27a5, Mir423, Ddhd2, Esr1, Ldlr, Plb1, Rgn, Cyp2e1, Abca17,
Pnpla1, Mfsd2a, Slc27a1, Dgki, Gpld1, Dbi, Ptpn11, Gpat3, Plin1, Lpin2, Abhd16a, Insig1, Scd1, Ccnc, Scarb1, Plce1, Thrsp, Acsl6, Apof, Ces1d, Acsl4, Gnb3, Nr1h2, Plpp1, Apoa4,
Ctdnep1, Slc22a4, Dgka, Pik3cg, Abhd6, Arv1, Gpx1, Serpina12, Kat5, Mecp2, Pgs1, Acsl1, Pnliprp2, Il6st, Cideb, Mboat7, Acsl5, Cidec, Dgkb, Lipg, Apob, Abhd16b, Ces1g, Gpam, Tnxb,
Cav3, Awat2, Gpihbp1, G6pc1, Nr1h3, Cnep1r1, Tbl1xr1, Lpin1, Lpl, Apoc1, Gk, Dgke, Plin5, Abhd2, Gpr146, Fabp2, Nkx2-3, Ppp1ca, Agmo, Pnpla3, Apoc2, Aadac, Gpat4, Apoa2, Apol6,
Lipc, Lpgat1, Thrb, Insig2, Tmem68, Faah, Sorl1, Blvra, Sirt1, Dgkq, Mgll, Dgkh
